Organism: Macaca mulatta
Source: Gene Ontology annotations
Aspect: biological process
Evidence codes: IBA biological aspect of ancestor; IEA electronic annotation; ISS sequence or structural similarity

Genes annotated directly (2):
- APOD (apolipoprotein D): involved in, IEA; ISS
- GAP43 (growth associated protein 43): involved in, IBA

Genes annotated directly: involved in, IEA (8):
NINJ2, CDKN1A, APOA5, PTN, MUSTN1, STIMATE, MDK, NINJ1

Further genes annotated to more specific terms (19):
- A0A1D5QH92
- AKIRIN1 (akirin 1)
- ANXA1 (annexin A1)
- ASCL3 (achaete-scute family bHLH transcription factor 3)
- CCN3 (cellular communication network factor 3)
- CD81 (CD81 molecule)
- CD9 (CD9 molecule)
- CFLAR (CASP8 and FADD like apoptosis regulator)
- ERBB4 (erb-b2 receptor tyrosine kinase 4)
- FZD9 (frizzled class receptor 9)
- GATA4 (GATA binding protein 4)
- HDGFL2 (HDGF like 2)
- IGF1 (insulin like growth factor 1)
- MSTN (myostatin)
- MYOD1 (myogenic differentiation 1)
- PTGFRN (prostaglandin F2 receptor inhibitor)
- TMEM182 (transmembrane protein 182)
- VPS54 (VPS54 subunit of GARP complex)
- YAP1 (Yes1 associated transcriptional regulator)

GO term: tissue regeneration
The regrowth of lost or destroyed tissues.
Identifier: GO:0042246
Parent terms: is a regeneration; is a developmental growth; is a animal gross anatomical part developmental process
Child terms with annotated genes: skeletal muscle tissue regeneration (12); cardiac muscle tissue regeneration (3); neural tissue regeneration (1); epithelium regeneration (1); bone regeneration (2)
